Set: viral process
Species: Homo sapiens
Database: Harmonizome dataset GO Biological Process Annotations 2015
Description: A multi-organism process in which a virus is a participant. The other participant is the host. Includes infection of a host cell, replication of the viral genome, and assembly of progeny virus particles. In some cases the viral genetic material may integrate into the host genome and only subsequently, under particular circumstances, 'complete' its life cycle. (Gene Ontology, GO_0016032)
Link: http://amigo.geneontology.org/amigo/term/GO:0016032
Set type: biological process

Genes (602):
AAAS, ABCE1, ACKR3, ACOT8, ACY3, ALYREF, AMBP, ANKRD17, AP1B1, AP1G1, AP1G2, AP1M1, AP1M2, AP1S1, AP1S2, AP1S3, AP2A1, AP2A2, AP2B1, AP2M1, AP2S1, APOA2, APOBEC3C, APOBEC3G, APOE,
ARF1, ATF7, ATF7IP, ATG16L1, ATG16L2, ATG5, ATG7, ATP6V0C, ATP6V1H, B2M, BAD, BANF1, BAX, BCL2L1, BCL2L11, BECN1, BICD1, BIN1, BNIP3, BNIP3L, BRD4, BTRC, BUB1, C1QBP, CALCOCO2,
CAMLG, CARM1, CASP8, CAV1, CAV2, CBX5, CCDC86, CCL1, CCL2, CCNH, CCNT1, CCNT2, CCR2, CCR3, CCR5, CD1D, CD200R1, CD209, CD247, CD28, CD4, CD46, CD80, CD86, CD8B,
CD93, CDC25C, CDK13, CDK7, CDK9, CEBPA, CENPA, CENPU, CFLAR, CHMP1B, CHMP2A, CHMP2B, CHMP4A, CHMP4B, CHMP4C, CHMP5, CHMP6, CHMP7, CLDN1, CLDN6, CLDN9, CLEC4M, COPB1, COPS6, CPSF4,
CREB1, CREB3, CREBBP, CRTC1, CRTC2, CRTC3, CTBP1, CTBP2, CTDP1, CUL1, CUL2, CUL4A, CUL5, CUL7, CX3CR1, CXCR4, CXCR6, DAG1, DAXX, DCAF1, DDB1, DDX11, DDX39B, DDX3X, DDX6,
DEK, DERL1, DHX58, DLG1, DMBT1, DOCK2, DYNC1I2, DYNC1LI1, DYNLL1, DYNLT1, E4F1, EFNB2, EFNB3, EIF2AK2, EIF4A1, EIF4A2, EIF4E, EIF4G1, EIF4G3, EIF4H, ELL, ELMO1, ELOA, ELOB, ELOC,
EP300, EPHA2, EPS15, ERCC2, ERCC3, F11R, FADD, FAM111A, FBLN1, FBXL2, FBXW7, FCGR2B, FDPS, FKBP8, FURIN, FYN, GADD45GIP1, GAS6, GBF1, GFI1, GRB2, GRK2, GTF2A1, GTF2A2, GTF2B,
GTF2E1, GTF2E2, GTF2F1, GTF2F2, GTF2H1, GTF2H3, GTF2H4, HCFC1, HCFC2, HCK, HDAC1, HIPK2, HMGA1, HNRNPA1, HNRNPK, HPX, HSPA8, HSPD1, HTATIP2, HTATSF1, HYAL2, IDE, IFIH1, IFIT1, IKBKG,
IL16, IL2RB, IL2RG, IL6ST, INSR, IPO5, IPO7, IRF3, IRF7, ISG15, IST1, ITGA5, IVNS1ABP, KARS1, KAT2A, KAT2B, KAT5, KCTD5, KDM4A, KDR, KIN, KLC1, KPNA1, KPNA2, KPNA3,
KPNB1, KRT18, KRT19, KRT7, KRT8, LAMP1, LAMTOR5, LCK, LDLR, LIG4, LMBRD1, LRSAM1, LTBR, LYN, MAGI3, MAP3K5, MAPK1, MAPK3, MAVS, MDFIC, MDM2, MFGE8, MICA, MICB, MITD1,
MMP1, MNAT1, MPDZ, MRE11, MSH6, MVB12A, MVB12B, NCBP1, NCBP2, NECTIN4, NEDD4, NEDD4L, NELFA, NELFB, NELFCD, NELFE, NFIA, NFKBIA, NFX1, NLRX1, NMT1, NMT2, NPM1, NTRK3, NUP107,
NUP133, NUP153, NUP155, NUP160, NUP188, NUP205, NUP210, NUP214, NUP35, NUP37, NUP42, NUP43, NUP50, NUP54, NUP58, NUP62, NUP85, NUP88, NUP93, NUP98, NXF1, PAAF1, PABPN1, PACS1, PACS2,
PAK2, PARD6A, PC, PCSK5, PDCD6IP, PDCL3, PDGFRA, PDZD8, PIK3R1, PILRA, PLCG1, PML, POLA1, POLR2A, POLR2B, POLR2C, POLR2D, POLR2E, POLR2F, POLR2G, POLR2H, POLR2I, POLR2J, POLR2K, POLR2L,
POM121, PPIA, PPID, PRMT6, PSIP1, PSMA1, PSMA2, PSMA3, PSMA4, PSMA5, PSMA6, PSMA7, PSMA8, PSMB1, PSMB10, PSMB11, PSMB2, PSMB3, PSMB4, PSMB5, PSMB6, PSMB7, PSMB8, PSMB9, PSMC1,
PSMC2, PSMC3, PSMC4, PSMC5, PSMC6, PSMD1, PSMD10, PSMD11, PSMD12, PSMD13, PSMD14, PSMD2, PSMD3, PSMD4, PSMD5, PSMD6, PSMD7, PSMD8, PSMD9, PSME1, PSME2, PSME3, PSME4, PSMF1, RAB11FIP4,
RAB1A, RAB1B, RAB43, RAB7A, RAC1, RACK1, RAD23A, RAD50, RAE1, RALA, RAN, RANBP1, RANBP2, RB1, RBCK1, RBL1, RBM15, RBM15B, RBX1, RCC1, RCOR1, RELA, RHOA, RIGI, RNF216,
RNGTT, RNMT, RPL10, RPL10A, RPL11, RPL12, RPL13, RPL13A, RPL14, RPL15, RPL18, RPL18A, RPL19, RPL21, RPL22, RPL23, RPL23A, RPL24, RPL26, RPL26L1, RPL27, RPL27A, RPL28, RPL29, RPL3,
RPL30, RPL31, RPL32, RPL34, RPL35, RPL35A, RPL36, RPL36A, RPL37, RPL37A, RPL38, RPL39, RPL3L, RPL4, RPL41, RPL5, RPL6, RPL7, RPL7A, RPL8, RPL9, RPLP0, RPLP1, RPLP2, RPS10,
RPS11, RPS12, RPS13, RPS14, RPS15, RPS15A, RPS16, RPS17, RPS18, RPS19, RPS2, RPS20, RPS21, RPS23, RPS24, RPS25, RPS27, RPS27A, RPS28, RPS29, RPS3, RPS3A, RPS4X, RPS4Y1, RPS5,
RPS6, RPS7, RPS8, RPS9, RPSA, RRAGA, RSAD2, RTN3, RTRAF, RXRA, SATB1, SCARB1, SCRIB, SEH1L, SEPTIN6, SF3B2, SGTA, SIRT1, SKP1, SLAMF1, SLC25A4, SLC25A5, SLC25A6, SMAD3, SMARCB1,
SNAPIN, SND1, SNW1, SP1, SP100, SP110, SPEN, SRC, SRCAP, SRPK1, SSRP1, STAT1, STAT2, STAT3, SUPT16H, SUPT4H1, SUPT5H, SUPT6H, SUV39H1, SYK, SYNCRIP, TAF1, TAF10, TAF11, TAF12,
TAF13, TAF1L, TAF2, TAF3, TAF4, TAF4B, TAF5, TAF6, TAF9, TAF9B, TAP1, TAP2, TBC1D20, TBK1, TBP, TCEA1, TFRC, TGFB1, THOC1, THOC2, THOC3, THOC5, THOC6, THOC7, TMEM250,
TNFRSF1A, TNPO1, TOP1, TP53, TPR, TRAM1, TRIM22, TRIM23, TRIM25, TRIM5, TRMO, TSG101, TSPAN7, TYMS, UBA52, UBB, UBC, UBE2I, UBE3A, UBN1, UBP1, UBR4, UCKL1, ULBP3, UNG,
USP6NL, USP7, VAC14, VAPB, VCAM1, VCP, VDAC1, VIM, VPS28, VPS37A, VPS37B, VPS37C, VPS37D, VPS4A, VPS4B, VRK2, VTA1, WAPL, WDR48, XPO1, XRCC4, XRCC5, XRCC6, YWHAE, ZC3H7B,
ZMYND11, ZYX
